Gene list: cacna1f
Organism: Homo sapiens
Source: Harmonizome dataset GeneRIF Biological Term Annotations
Set type: biological term
Association: gene-biological term associations from literature-supported statements describing functions of genes
Measurement: association by literature curation
calcium channel, voltage-dependent, L type, alpha 1F subunit. This gene encodes a multipass transmembrane protein that functions as an alpha-1 subunit of the voltage-dependent calcium channel, which mediates the influx of calcium ions into the cell. The encoded protein forms a complex of alpha-1, alpha-2/delta, beta, and gamma subunits in a 1:1:1:1 ratio. Mutations in this gene can cause X-linked eye disorders, including congenital stationary night blindness type 2A, cone-rod dystropy, and Aland Island eye disease. Alternatively spliced transcript variants encoding multiple isoforms have been observed. [provided by RefSeq, Aug 2013] (NCBI Entrez Gene Database, 778)

Genes (4):
- TRPM1 (transient receptor potential cation channel subfamily M member 1)
- CACNA1F (calcium voltage-gated channel subunit alpha1 F)
- NYX (nyctalopin)
- GRM6 (glutamate metabotropic receptor 6)
